ZNF32 (zinc finger protein 32)
Homo sapiens, ChEA3 tissue library, cervix

Content: genes co-expressed with the factor in samples of this tissue

Co-expressed genes (300):
TMEM26, ERICH2, PABPC5, STON1-GTF2A1L, ARHGEF25, ADGRL3, DDIT4L, LDB2, MOCS1, DPT, PEG3, CYP2U1, RP11-248C1.3, RP11-611L7.2, MTURN, SYT9, SCN3A, SLC1A7, NXF4, PODN, RP11-815J4.6, HOXA9, SSPN, IDS, CBR3,
CCDC85A, GOLGA8VP, RAI2, RASGRF2, TTLL1, DAAM2, PRKG1, ZFP90, KCNJ8, ZCCHC18, NEFL, SCN9A, THSD7A, RNASE4, ABCB4, HSD17B6, TRIL, ZNF137P, AMD1P1, AC027612.6, ASXL3, XYLT1, SMO, FAM228A, CLVS2,
LAMA2, PIP4P2, FAM90A26, GDF7, IQSEC3, ZNF423, MRGPRF, CCDC181, SBSN, SNRPCP3, TBC1D14, SALL2, RP11-903H12.5, LGR5, AC010091.1, TTC3P1, ZFTA, PGM5, PTPRD, ATE1OSP, HOXA10, ADCY4, LMOD1, CHL1, CPO,
PRICKLE2, ZNF322, TMEM98, KCNMA1, APBA1, TNNI3K, IGSF22, GLUD2, TMEM200C, ZCCHC12, CD27, YTHDF3, RP11-566K19.5, RP11-748H22.1, CACNA1C, RPL23AP49, BBOF1, KIZ, PTCHD3P1, FREM1, P2RY1, OR2C3, FOXN3, IQUB, RP11-136C24.3,
LARP6, CLSTN2, BAALC, ARSL, RP11-89K11.1, THBS4, OR10AB1P, AF001550.9, KALRN, TP53TG3D, FXYD6, ERMAP, HSD3BP5, AC010547.9, CILP, TMEM229A, TET1, GOLM2, ERLEC1P1, RP11-795F19.5, SPON1, MFAP3L, DES, DIRC3, ACTA2,
APOD, RIMBP2, ETNK2, KCNE2, REP15, RP11-453E17.3, IRAG1, HOXB2, RP11-204M4.2, TPTE2P1, SCN2A, TEX26, TPTE2P5, WFIKKN2, FER1L6, RP11-266K4.1, PLXNA4, SEMA5A, EVX1, DPYS, ACTG2, ZNF404, SLC24A3, RASA4DP, ADH1A,
RP6-24A23.6, STARD5, CA3, RP11-611O2.3, RP11-301M17.1, SMIM10L2B, TPBGL, ENPP7P10, TMEM132B, OR2A9P, GRM5, LINC02881, MYL9, FIGNL2, ENPP7P5, TMEM191A, PABPC1P4, CAPN3, ERICH6, HSD3B1, UBE2Q2P16, PPIEL, RP11-1223D19.1, CH17-13I23.3, SCAMP1,
PLAC9, TEX21P, HSD3BP4, WEE2, TRIM26BP, TRPC5OS, SHC3, GASK1B, SEC16B, FAM90A1, NTF3, PPP1R2P4, ACSM1, AC093724.2, ADAMTS19, RP11-211N8.3, SMIM10L2A, ACSM5, PGR, AC244489.1, FAM90A24, NCK2, PPFIA2, EEF1DP2, RP11-848P1.9,
TSTD3P, RP13-33H18.1, ZNF512, OR5BA1P, OR1H1P, DEFB109D, TSPEAR, AC092835.2, GUCY2C, MIPEPP3, RP11-632K20.2, GLYATL1P2, SELENON, RP11-307N16.6, RP11-182J1.14, ZNF729, RP11-522B15.6, CDX1, RP11-553K23.2, UGT2B7, AC108938.5, GPAA1P1, SPTLC1P1, PRSS3, H3-7,
FAM90A2P, RP11-1223D19.2, NBPF7P, PGBD4P3, FMO2, CYP4F25P, SLC18A2, SMAD1, LAMP5, MRPS31P4, CTD-2666L21.1, AC055876.1, TRGV4, SAA1, RP11-262H14.11, ARMH4, TDH, FLG, ADH1C, RGS5, HMGN2P15, AP002884.2, OR7E101P, CREB1, RP11-119J18.1,
CSNK2A3, RUNX1T1, UNC119B, RP11-73B2.6, UBE2Q2, FGF14, CFAP47, AC213203.1, RPSAP41, LCE3D, LINC03124, ADIRF, GXYLT1P4, OR2A1, RP11-322E11.6, AC090958.5, TRPV2, NT5C1B, RP11-113C12.4, GS1-259H13.13, RP11-369J21.13, GCSHP3, AC098826.5, RFLNA, RP11-100G15.10,
CSPG4P5, CYP2G1P, RAB6C-AS1, C3orf80, IRS4, ZNF705A, RP11-17M15.2, INHCAP, RP11-1277A3.2, OVCA2, RP13-228J13.10, CDR1, C1QTNF9B, ALDOB, PKHD1L1, RP11-844P9.2, CTD-2313N18.7, TPTE2, RAB44, GLUD1P6, GASK1A, MTTP, RP11-141C7.2, RP11-81A22.5, TMEM61
